Organism: Homo sapiens
Source: Harmonizome dataset HMDB Metabolites of Enzymes
Set type: metabolite
Association: protein-metabolite associations by manual literature curation
Measurement: association by literature curation

Genes (34):
- APOA1 (apolipoprotein A1)
- APOA4 (apolipoprotein A4)
- APOA5 (apolipoprotein A5)
- APOB (apolipoprotein B)
- APOC3 (apolipoprotein C3)
- APOE (apolipoprotein E)
- CD36 (CD36 molecule (CD36 blood group))
- CEL (carboxyl ester lipase)
- CES1 (carboxylesterase 1)
- CETP (cholesteryl ester transfer protein)
- CPT1A (carnitine palmitoyltransferase 1A)
- CPT1B (carnitine palmitoyltransferase 1B)
- CPT2 (carnitine palmitoyltransferase 2)
- DGAT1 (diacylglycerol O-acyltransferase 1)
- DGAT2 (diacylglycerol O-acyltransferase 2)
- LIPA (lipase A, lysosomal acid type)
- LIPC (lipase C, hepatic type)
- LIPE (lipase E, hormone sensitive type)
- LIPF (lipase F, gastric type)
- LIPG (lipase G, endothelial type)
- LPL (lipoprotein lipase)
- MGLL (monoglyceride lipase)
- MOGAT1 (monoacylglycerol O-acyltransferase 1)
- MOGAT2 (monoacylglycerol O-acyltransferase 2)
- MOGAT3 (monoacylglycerol O-acyltransferase 3)
- MTTP (microsomal triglyceride transfer protein)
- P4HB (prolyl 4-hydroxylase subunit beta)
- PLB1 (phospholipase B1)
- PNLIP (pancreatic lipase)
- PNLIPRP1 (pancreatic lipase related protein 1)
- PNLIPRP2 (pancreatic lipase related protein 2 (gene/pseudogene))
- PNPLA3 (patatin like domain 3, 1-acylglycerol-3-phosphate O-acyltransferase)
- PNPLA4 (patatin like domain 4, phospholipase and triacylglycerol lipase)
- SLC27A1 (solute carrier family 27 member 1)

Set: TG(22:2(13Z,16Z)/16:1(9Z)/22:5(4Z,7Z,10Z,13Z,16Z))
Link: http://www.hmdb.ca/metabolites/HMDB54423
